GO term: negative regulation of protein localization to plasma membrane
Species: Arabidopsis thaliana
Database: Gene Ontology annotations
Description: Any process that stops, prevents or reduces the frequency, rate or extent of protein localization to plasma membrane.
Identifier: GO:1903077
Synonyms: down regulation of protein localisation in plasma membrane; down regulation of protein localization in plasma membrane; down regulation of protein localization to plasma membrane; down-regulation of protein localisation in plasma membrane; down-regulation of protein localization in plasma membrane; down-regulation of protein localization to plasma membrane
Parent terms: is a regulation of protein localization to plasma membrane; is a negative regulation of protein localization to cell periphery; is a negative regulation of protein localization to membrane
Regulates: negatively regulates protein localization to plasma membrane
Child terms with annotated genes: negative regulation of endosome to plasma membrane protein transport (2)
Aspect: biological process
Evidence codes: IMP mutant phenotype

Genes annotated directly (1):
- RMA1 (RING membrane-anchor 1): acts upstream of or within, IMP PMID:19234086

Further genes annotated to more specific terms (2):
- AT1G16860 (Ubiquitin-specific protease family C19-related protein)
- AT1G78880 (Ubiquitin-specific protease family C19-related protein)
